dimethylarsine
Homo sapiens, Harmonizome dataset CTD Gene-Chemical Interactions

Link: http://ctdbase.org/detail.go?type=chem&acc=C062856
Set type: chemical
Association: gene-chemical associations by manual literature curation
Measurement: association by literature curation

Genes (9):
MAPK1, MAPK3, FOSL1, JUND, JUN, AS3MT, AKT1, SLC2A4, JUNB
